Organism: Mus musculus
Source: Alliance of Genome Resources disease annotations
Evidence codes: IEA electronic annotation

Associated genes (10):
- Aifm1 (apoptosis-inducing factor, mitochondrion-associated 1): implicated via orthology, IEA based on Aifm1 (Rno)
- Bad (BCL2-associated agonist of cell death): implicated via orthology, IEA based on Bad (Rno)
- Casp12 (caspase 12): marker via orthology, IEA based on Casp12 (Rno)
- Chrm3 (cholinergic receptor, muscarinic 3, cardiac): implicated via orthology, IEA based on CHRM3 (Hsa)
- Elane (elastase, neutrophil expressed): implicated via orthology, IEA based on Elane (Rno)
- Fgf2 (fibroblast growth factor 2): marker via orthology, IEA based on Fgf2 (Rno)
- Rgs2 (regulator of G-protein signaling 2): marker via orthology, IEA based on Rgs2 (Rno)
- Rgs3 (regulator of G-protein signaling 3): marker via orthology, IEA based on Rgs3 (Rno)
- Rgs4 (regulator of G-protein signaling 4): marker via orthology, IEA based on Rgs4 (Rno)
- Slc18a3 (solute carrier family 18 (vesicular monoamine), member 3): marker via orthology, IEA based on Slc18a3 (Rno)

Further genes annotated to more specific terms (285):
Muc1, Cxcl10, Top2a, Myocd, Apex1, Cyp2c39, Trpa1, Prkca, Ccnd1, Cyp1b1, Slc7a9, Rras, Pmf1, Ptgs2, Hspa1a, Bdnf, Gstm1, H19, Col3a1, Cxcl1, Erbb4, Cdh13, Ca9, Cdkn1b, Tymp,
Ngf, Nat3, Adcyap1r1, mt-Cytb, F2, Hspa1b, Myc, Igf1r, Gstp1, Cd40lg, Il4, Ncstn, Kdm5b, Ang, Esr2, Kdm4a, Thbs1, Gstt1, Cdh1, Retn, Cd82, Mpo, Dnmt1, Cdk2, Optn,
Muc5b, Rras2, Cxcl11, Tlr5, Vegfd, Birc5, Mmp1b, Serpine1, Trp73, Ang2, Rela, Csf1, Krt5, Tnfrsf10b, Nrip1, Trp63, Egfr, Gstm6, Vcam1, Hif1a, Sod1, Akt1, Vegfc, Cd1d2, Timp2,
Wif1, S100a8, Cav1, Mdm2, Cyp2c29, Sparc, Bdkrb1, Il18, Agtr1a, Nqo1, Aif1, Slc3a1, Tlr2, Actl7a, Lta, Tff1, Socs1, Fhit, Srsf9, Muc2, Eno2, Mmp1a, Sf3b1, Sod2, Ctla4,
Timp3, Gstm3, Adcyap1, Il1b, Kiss1, Rrm2, Gstp2, Col6a3, Comt, Kdm4b, Ctnnb1, Icam1, Casp3, Fasl, Kdm6a, S100b, Col1a1, Slc11a1, Stat6, Atp5mc2, Ezh2, Pten, Erbb2, Tyms, Nme2,
Chek2, Pparg, Timd2, Spink1, Sfn, Plk1, Tph2, Agtr1b, Mir494, Msh6, Kras, Wnt7b, Xrcc1, Nos2, Ang3, Bcl2, Ptger4, Mre11a, Casp9, Aurka, Ifng, Lifr, Penk, Bax, Fanca,
E2f1, Cx3cl1, Gstm2, Mif, Sox17, Tbx18, Cd9, Mlh1, Chrna3, Trp53, Muc5ac, Cyp1a1, Dusp1, Alox12, Robo2, Cdk4, Igfbp3, Kdr, Axin1, Timd6, Ang5, Crp, Plau, Ctsb, Map2k4,
Csf2, Hmbs, Hk1, Ube2i, Mapk14, Pms2, Ca2, Kit, mt-Atp8, Nat2, Lcn2, Cyp2c38, Bcl2l1, Cdc25b, Sox4, Timp1, Dapk1, Mmp9, Bmp4, Fas, Ercc2, Il2, Xdh, Mthfr, Mtr,
Trpv1, Cd1d1, Trim29, Nat1, Nos3, Amacr, Ctnna1, Sult1a1, Pax2, Htr2a, Fgfr3, Mtor, Cd44, Zng1, Mmp13, Dstyk, mt-Nd2, Areg, Ang6, Fn1, Gja5, Hras, Cyp2c50, Rhoa, Cdkn2a,
Vhl, Cxcr2, Mmp2, Ngfr, Cdc25a, Cyp19a1, Gm5849, Erbb3, Ccng1, Fgf1, Tnxb, Jup, Ralbp1, Cat, S100a9, Adra1a, Agtr2, Camkmt, Havcr1, Ccnd3, Il5, Mmp7, Tert, Cdk6, Mgmt,
Fgfr2, Tgfbr1, Mir152, Upk3a, Ccne1, Ang4, Rassf1, Cdk1, Tnf, Msh2, Vegfa, Cdkn2b, Timd5, Smad4, Eef1e1, Runx3, Ephx1, Nrg1, Eln, Brca1, Cx3cr1, Cbx7, Adrb2, Tacr1, Il1rn,
Spp1, Cyp2c37, Gstp3, Rb1, Csf3, Gja1, Gsr, Nme1, Mki67, Phb1

Disease: bladder disease
A urinary system disease that is located in the bladder.
Identifier: DOID:365
Synonyms: bladder diseases; urinary bladder disease; urinary bladder diseases
Parent terms: is a urinary system disease
Child terms with annotated genes: overactive bladder syndrome (11); bladder exstrophy (1); congenital megabladder (1); neurogenic bladder (1); urinary schistosomiasis (5); bladder neck obstruction (12); cystitis (51); female stress incontinence (1); Urinary Bladder Neoplasm (200); cystinuria (3); vesicoureteral reflux (25)
